# O-phospho-L-serine:2-oxoglutarate transaminase activity

Organism: Dictyostelium discoideum
Source: Gene Ontology annotations
Aspect: molecular function
Evidence codes: IBA biological aspect of ancestor; IEA electronic annotation; ISS sequence or structural similarity

Catalysis of the reaction: O-phospho-L-serine + 2-oxoglutarate = 3-phosphonooxypyruvate + L-glutamate.

Genes annotated directly (1):
- serC (phosphoserine aminotransferase): enables, IEA; ISS; IBA

Identifier: GO:0004648
Synonyms: O-phospho-L-serine:2-oxoglutarate aminotransferase activity
Parent terms: is a transaminase activity
